MAF (MAF bZIP transcription factor) (part 5 of 5)
Homo sapiens, GTRD 20.06

Method: at least one ChIP-seq meta-cluster of the factor in the promoter, -1000 to +100 bp from the transcription start site

Bound genes, continued:
ENSG00000272822 NUB1 FBXO25 BRI3BPP1 MAT2B G0S2 ENSG00000279452 EIF1AD NFKBID SLC38A9 PRIM1 KARS1 ATP13A2 NANP ENSG00000273654 BRCA1 CHST11 STBD1 PCNT DLG4 ENSG00000220831 ZNF165 FOCAD-AS1 LMO4 ZSCAN32
TXNRD2 SLC7A5 ETV4 ENSG00000263063 TCF12 FLNC-AS1 C9orf43 TTC9 AP003472.2 ARL17B GPR155 SPRED2 TXNDC9 PPM1M BPGM TRAPPC2 DSEL LETM2 ENSG00000283619 ENSG00000246627 PTGS2 ZNF25 ENSG00000265818 MT-ND4 AMN1-AS1
TNPO3 TFG ECE1 ENSG00000283528 ENSG00000273432 POLR2M ENSG00000262879 VAMP4 MYO1E ETNK1 NTNG2 THOC2 LINC02722 NT5C3A SLC39A11 MIR153-2 NR3C2 ZBTB11-AS1 MAP3K2-DT RFFL PPP2R1A ADISSP MED23 FAM229B ENSG00000203414
ENSG00000244879 ENSG00000250600 SNAPC5 CD55 LCMT1 CPSF4 PHYH HDAC11 PSMC4 TBX15 ALDH3A2 ZNF354A DYNLL2 VCPKMT ENSG00000227799 PEX11G CZIB MARK3 SP9 PPFIA1 PALS1 EIF5A ENSG00000245904 WDR62 CDIP1
CCDC184 IGF2R KCNIP2-AS1 ETNK1-DT ITPRID2 CLOCK DIMT1 MPI AC005332.4 LINC01619 MCM10 ENSG00000246095 TRAJ5 TMEM71 PHF2 MYCL ZNF628 ZNF501 FBXL18 SLC35G1 BACC1 SMC5 GGPS1 AC087289.5 COL18A1-AS2
RAVER1 LRRC56 PACRGL ALDH3B2 ABCG2 AC004832.4 P3H1 ZNF141 FMNL1 ATAD5 WSB1 FAM86MP CHMP5 MANF PRKAB1-AS1 RAD23B DCAF4 ENSG00000282885 CSNK1G3 AC090115.1 COL6A2 PGAM1 ETFB TSEN34 LIN54
UNC45A HMCN1 LOC124900519 ZNF143-AS1 GALNT7-DT CFL2 ACIN1 WHRN ENSG00000264545 PSMF1 EXOSC7 ZBED6 SPHK2 GTF2E2 GUSBP2 TRAC NACA SMIM15 UFSP1 AC233280.1 NEK2 ENSG00000279068 KBTBD13 CRKL IMPDH1
JPX TJP3 ZBTB20 AC130371.1 CWF19L2 BOLA1 NINJ1 BTF3L4 SMAD3-AS1 PPIH WDR75 ANKIB1 RAB22A ENSG00000235910 AC112503.2 AL132857.1 SERTAD3-AS1 PSMC3P1 MED30 CDC25B PDHB NR2C1 KCTD21 AL449266.1 MAVS
RHBDD1 PRKAG2 FBXO8 MCM9 PXMP2 NCOA5 ZMYND8 RPS3A PFDN5 MANBA ZNF169 RBM34 USP53 ZNF181 AC025165.4 ALG13 BCAS2 AL033528.2 SLC39A3 STX2 VPS13A PIP4K2C CHKB-CPT1B SIN3B NFS1
LINC02273 NAPEPLD MTMR4 LRP2 DDIAS FAM86B1 SLC31A2 RPL17P34 CLIP2 ZFP82 ENSG00000230530 KCNIP1 ENSG00000278077 GFOD2 MRPL9 HNRNPH1 GEM PRKCH-AS1 ISCA2 ARL5A DNTTIP1 ARF1 NFAT5 FRRS1 PELP1-DT
CLCN2 MPP3 CHRNB1 BLOC1S5-TXNDC5 NUDC ENSG00000280987 LRRFIP1 SELENOH ENSG00000260352 FPGT-TNNI3K NAXE PFDN1 ENSG00000272772 PEX1 SSBP4 AKAP10 ST6GAL1 ENSG00000240216 TMEM69 FKTN-AS1 AUTS2 ZPLD1 CIAPIN1 AC105137.2 ASB9
DKC1 IFNAR2 RBFA TIMM22 PRDM6 HTR7P1 CDR2L GALNT3 MIR8083 RNF8 MIR3180-5 ALDH1L2 JDP2 ENSG00000279306 GAMT LOC105369147 AGO1 CHDH KCNIP2 ISM1 PACSIN2 ZNF582 PIP4P2 INVS CYP4F11
RNF115 PARPBP SLC25A45 FAM199X BDNF-AS IFITM2 DHRS12 ATP6AP2 ARAP3 FBL FOXJ1 ZNF584 PABPN1 POLR3E RAP2A DYSF Z97198.1 FDFT1 EOLA1 ZFP41 MRPS30-DT HAUS6 MTMR14 MYCBP2 MUTYH
TMEM234 ENSG00000237054 ZKSCAN5 ENSG00000277511 ENSG00000264538 PDCD11 SLC71A1 RRP12 CLSTN3 CWC27 ZDHHC6 ZNF436 AL133453.1 ENSG00000105793 NUP153 TEFM RPL34-DT TRIP12 RBM18 RN7SKP114 SH3BGRL ENSG00000239503 FXR2 RN7SKP9 NUBPL
TAB3 SNTG2 ENSG00000231770 PLIN4 PPP6R3 GNAS-AS1 CPED1 ENSG00000260247 MON1A PLGRKT GPR87 DYNC1I1 HIBADH TUT7 DDX1 TAPBP RXYLT1 ZNF76 ARHGAP27 BICDL1 CSTF1 UHRF1 PSMD9 AL139118.1 RWDD4
AC231533.1 MTMR12 RBM8A ENSG00000069712 NUDT1 SNX2 VWA5A YTHDF2 ZNF547 TSLIG3C GDF11 ASXL1 FOXO3 ENSG00000273025 MT-TD NAPG CDC42 PRKDC CDC73 SLC35A5 TBL1XR1 RPL15 ENSG00000262001 CYYR1-AS1 CBX6
AC012306.2 PTBP3 SPDYC MIR376B DNASE1 BTBD10 UBE2B KIAA0930 SNX12 AC090510.3 PIGO ENSG00000272172 ERCC4 AL158835.2 AC015917.2 MYO19 CLU CEP89 DHODH MRPL18 NEMF ZFP64 AC017104.3 LINC03014 RBSN
NFE2L1-DT GPR65 FBXO9 MIR7155 TMEM126A ZNF211 SAT1-DT SPIN4 PARP15 CDCP1 TMEM263 CNTD1 AIRIM LINC01730 TRAV24 AC004156.1 GEMIN6 MYPOP ACTA2-AS1 PRR11 ENSG00000257155 ELAC1 CCNE1 ATG7 TMEM229B
LOC100533622 CLP1 RPS19BP1 IL2RB RPSAP31 ENSG00000258273 ZNF254 LOC122526780 ENSG00000279114 ENSG00000237637 ZNF133 MTATP6P21 MYO1C RASSF4 PIK3R4 ENSG00000197536 GPX7 VWA8 RCCD1 CCDC92 NFYC ENSG00000231294 JKAMP B4GALT6 ENSG00000258677
ROMO1 ADAM12 IRF7 PCBP4 FAM66B FBXO43 TMEM128 ARL4C ENSG00000279164 OASL2P RN7SKP276 LINC01097 NOP10 KIF1C METTL27 LAG3 AC004895.1 SRR SEL1L SNX1 DCLRE1C STARD3 RNU6-1032P APBB3 GPR137
FBXW2 ENSG00000255790 MRPL22 MOB1A NME3 OR10V1 RNF187 ZMYM2 LINC02453 ENSG00000283228 ENSG00000280177 CRACD SLC71A3P PRNP TRPC6P5 AK2 PRRG4 ZDHHC20 CEP135 PGBD4 CLIC4 DVL3 NDUFB1 TMEM9 ENSG00000215464
CEP250 ENSG00000279554 ENSG00000259251 SMIM20 NAE1 HMGB3 ENSG00000246560 RRP7A AGO2 ITPRIPL2 GPR68 TRAF3IP3 GIPC2 RAB18 RPL4 GHRLOS AL034428.1 AP001432.1 CCDC127 DYM TNS1 HDAC2 KRT10 CEP78 NAA30
AC010761.2 THUMPD3 DENND4A FOXRED1 PTPRCAP FSHB CD27-AS1 MYG1 OGFOD1 RNPEPL1 LOC105376060 MIR4482 VPS26A ABCF2 ENSG00000233806 ENSG00000263709 H2BC15 UNK UBXN6 NIBAN2 TAF5 LOC124904695 MIR9-1 JMJD7 ANGPTL5
LINC03033 SNF8 SH3PXD2A CAPN12 PXYLP1 EFEMP2 CCDC137 ENSG00000228848 GPATCH2 GOSR1 PPP1R13B-DT ESRP2 BUB1B MAML3 ENSG00000259522 LOC730668 LINC01679 C1orf220 UBASH3A TXNDC5 AC022098.2 MYCN EIF2B2 RASSF7 EPB41L5
RSAD2 IRF1 AC009086.2 DNAJC9 MICU2 AC087276.1 ENSG00000231503 ENSG00000276680 ENSG00000256861 ENSG00000260475 CALM3 RPGR YTHDF3 PTMA BSDC1 INTS8 TNFAIP2 AC233992.3 H3P41 NQO1-AS1 EGR3 PINLYP RNF149 TYK2 STON1-GTF2A1L
C11orf96 IMMP2L UFC1 AC110285.2 ENSG00000269038 AP5B1 ITFG2 ENSG00000204904 TAF4 DDX50 MIR638 AHCYL2 FLVCR1-DT SFT2D2 ENSG00000215447 GZF1 ANKRD49 ADAT1 EIF4EBP3 KRTAP9-6 MOB4 ATP6V0A2 UBE2E2 POLR3C TBC1D9B
SMUG1 NRSN2 CFAP69 TMC4 AC137630.3 MTMR8 NDUFA8 ENSG00000125695 AC015849.2 PLEKHA8 CASZ1 SLC25A17 CFAP58 ENSG00000260861 KLF3 CD19 PAG1 ARMC5 CZIB-DT NCOA6 NXPE3 PLK1 AL021878.2 ENSG00000223797 ENSG00000233203
USP43 CTNNA1 TTC31 LOC124900256 UQCC6 AC130371.2 CRIPT MEIS2 NPIPB2 MED4 RAB37 PTPN1 ZNF135 ZNF286A ENSG00000197099 FBXO4 LDAF1 PLCD1 RAD51-AS1 HLX SLC25A12 GCNT1 SOCS2 ENSG00000278863 MVB12B
ENSG00000279329 PROCA1 SNX29 TASOR2 PIGBOS1 ENSG00000256950 ZNF256 BCS1L AC008966.2 UQCRFS1-DT ZNF341 DHX30 CYB5D2 TIRAP TOR4A SMG1P3 TWSG1 AL161729.1 LSS ENSG00000260714 GPS1 RPS20P29 HTT-AS ENSG00000260608 ST3GAL6
ENSG00000213297 CHORDC1 FKBP10 CEP55 TRAV5 EMC7 NEXN CFLAR FLYWCH2 ENSG00000272980 FRG1JP AL034550.1 IL31 NRDC LOC101928053 ENSG00000279446 CDK5 RPS6KA3 NOL8 ROCK1 PGLS SYT5 UBE2V1P4 PFKL JAK3
CBY1 DENND2D HEATR5B COX11 MIR3913-1 AL138831.2 LOC101927018 ENSG00000256164 ERMN AC006115.1 EML4 ENSG00000270149 LINC01144 AL358781.1 LINC02800 RAB1B OTUD7A MIR4787 CRYZL1 ACOXL-AS1 SEC61B WDR31 FAM27B DPEP2NB COL20A1
KCTD10 WFDC3 ENSG00000280649 ZNF649 NBPF9 TMEM268 ALOXE3 ZNF607 RNU6-97P ZNF577 DDX39B GBE1 ZNF354B TMUB1 LAMB1 MITD1 FIRRM LOC124904535 ENSG00000196826 CALU PABPC4 ELP2 HIGD2A NUP42 ACTR1B
MOCS3 NR2C2 KASH5 ENSG00000254537 PER1 PODXL LRBA ENSG00000205361 SETD1B UBR7 MORC2 LIPE LINC00216 IQGAP2-AS1 LINC01547 FAM221B ENSG00000226856 GLIPR1L2 SETDB1 ATAD1 DORIP1 AC021188.1 GLMN ENSG00000229999 AMN1
PCNX2 CFAP184 SLC38A12 PIK3CD KYAT1 ENSG00000272205 DCP2 DNAJC3 PACS2 USP5 MYC LINGO1-AS3 ORMDL2 KIF13B TMEM131 SPRYD4 SNX16 GOLPH3L ENSG00000283635 Z98749.1 GTF2F1 NFKB2 AP1S3 SIT1 HOXC8
TPR BAP1 PPP1R42 AL135818.2 AC069234.4 LINC01431 NFE2L3 PABIR3 ADAM11 ATXN7L3-AS1 DOK4 DXO RS1 UBIAD1 KPNA1 AL138895.1 ZNF416 TRAPPC6B CTNND1 ZNF579 TRMO ENSG00000257336 TMUB2 CMBL MT-ND1
ALG1 ENSG00000176912 TNFRSF19 EXOSC3 MMS19 TRMT61B FAM193B ZACN APOBEC3B ENSG00000255921 RPL3L ENSG00000260874 FHIP1B RNU4-2 AL160408.2 SPATA33 STMP1 IDH3A RAPGEF1 IRS1 AL117341.1 SLA USP16 CACNA1G FGFR1
AL031432.3 RFWD3 SUPT5H ABHD14B SMARCAD1-DT TMEM64 NUP214 NDUFA5P3 EIF2AP3 CTDP1-DT GDI1 ENSG00000228485 ENSG00000201600 ZNF619 RNU5D-1 CHROMR CTDSP1 QTRT1 LOC100652758 DNAJC27 CFAP20 MTND2P20 LINC01758 TBX21 DMTF1
AP000347.2 NAT1 COQ10A ENSG00000263020 TRAJ25 ENSG00000233684 TPCN2 ERBIN ANTKMT ENSG00000273340 SPTY2D1 NCDN USP7 GALNT5 TRBV10-3 ENSG00000228350 RAB9A TMEM170B TRIM11 DHX37 STK38L SNX9 PMM1 TM9SF1 NOD1
AC005523.1 LINC02361 SEC13 ENSG00000267265 NLRP2 TAF1A-AS1 MIR152 CSF3R SYN2 RPSA CEP57L1 NOP56 RNASE4 ZNF571-AS1 ZNF717 TOLLIP SKI MEN1 PHF7 CDC37 FSAF1 ENSG00000283563 NRIP3-DT PPP4R2 TRNAU1AP
AC084809.1 BRAT1 AC005592.1 KIF15 FAM114A2 ENSG00000267174 INSIG1 PRMT3 SLC25A28 MRGPRX2 CRYZ BLCAP MEX3B ENSG00000261427 VPS25 C3 SYT14 ENSG00000259632 LEF1-AS1 AURKA NSUN2 FBXO41 ENSG00000267699 ZFP1 KLF13
S100A11 HLA-DPA1 TFCP2 ENSG00000272869 KDM3A OXLD1 NGDN UBL3 LINC00954 PLK3 CAPS2 RPL7L1 PHF5A AC018653.3 TSC22D1-AS1 SDHD GYG1 GTPBP3 BTAF1 FAM86HP ERVMER34-1 ALG8 TIPRL IFT80 CKAP2
B3GALNT2 LINC02288 SEMA4A ARL6IP6 TRIM65 HMGA1 CSRNP1 MIR7848 TFAP4 LIF SUSD4 DAB2IP SLC25A33 MIR4799 CKLF-CMTM1 REM2 AC009803.2 ANAPC4 AP000781.1 ENSG00000255121 ENSG00000267737 AKAP8L GCLM AL139246.5 PTDSS1
PHB2 AC243960.1 ATP6V0D1 KIF21B PCGF3-AS1 IQCC TRABD PARP9 LENG8 KRABD2 SLC4A7 ZNF826P LINC02848 ENSG00000269026 ASRGL1 ZNF281 ENSG00000261864 AC067817.2 UBL4A ZRANB2-DT TTC27 ENSG00000270427 SPATA1 COPS7A ANKRD54
ZNF649-AS1 ZNF470-DT ENSG00000267110 RN7SL604P USE1 PTTG1 MIR4514 PLK4 DUSP28 CDIN1 ASPHD2 DET1 PCSK5 KBTBD6 MAPK6-DT RBM15 SLC25A27 TEP1 LEO1 CPEB3 OTUB1 PRELID3B CPVL ENSG00000228261 YAF2
SYNPO2 ANAPC7 EMSY-DT CCZ1B PNRC1 HCST NECAP1 AC087289.1 CHURC1 CYP51A1-AS1 COG7 SUN2 TRAJ14 RAD21 ENSG00000275198 ENSG00000266036 UQCRH PLXNB2 GPA33 EBNA1BP2 C1RL-AS1 MIR4522 AC012358.3 PLCXD1 LINC01215
MT-TL1 ENSG00000277460 PHF13 ZNF621 RNVU1-21 LYRM7 DDX24 CKAP2L HAVCR2 CFAP36 PIK3CB POLR1H AL161756.1 ENSG00000247570 AL135923.1 SDCBP ATF4 RN7SL2 ZNF841 PSMD14 MT-TH BANP TGIF2 ENSG00000259953 HCG27
HIF1A SQSTM1 PPIEL ENSG00000283467 LOC124900414 IQCB1 FAM227A KNSTRN ENSG00000277718 TRGV3 ITSN2 CNST ZNF506 NDUFA11 DGCR6L NIFK NAA38 RPS3 SNAI3-AS1 LINC00706 PROS1 PGCKA1 RNU5E-6P COA6 C8orf88
LTO1 ENSG00000223635 SPAG4 EIF2S1 UTP20 ANAPC11 CSRP1-AS1 ENSG00000237021 ENSG00000259477 FOXD1 TLN2 SNORA13 SEPTIN7P13 AC112236.2 ZNF271P ENSG00000273341 SLC9B1 RN7SL239P C2orf15 SNORA21 C22orf15 LARP4B KLHL8 MIIP RMP64
BLTP3B-DT DENND11 CCNDBP1 AC008764.6 ENSG00000273998 ZNF239 ENSG00000267278 ENSG00000188185 EEF1AKMT3 SLC17A9 MIB1 HCFC1R1 ATG12 ENSG00000267173 ABCB8 GRID1-AS2 AC133550.3 EFHD1 RCN3 MKLN1 LDLR RNVU1-2A QTGAL WARS2-AS1 ARIH1
RECQL5 AC112907.3 STRAP RNU1-1 LAMTOR5-AS1 TECPR2 EIF5A2 POMT1 RAB3D ENSG00000259664 LSM14B MGAT2 AGPAT3 CCDC107 RRN3 DEDD2 ZSWIM1 ARHGAP9 ENSG00000261326 CDR2 DTHD1 C1QTNF6 SCARB1 B4GALT7 LOC124904403
RMP24 ZFAT KAT14 AKIP1 AC104506.1 RNU5A-8P LOC100288637 RCN2 PPP1R9B HNRNPH3 NUSAP1 FOS RNF123 GTSE1 ENSG00000219784 CMTM8 SLC1A5 TAF1C KRT6A ENSG00000260282 ERCC6 ENSG00000280367 SPART AC016831.1 AC025766.1
CPLANE2 AACS AHSA1 NARF P3H2 HTATIP2 NAV2 AL008635.1 AC074029.3 ZNF658 SNORD37 ITSN1 PYHIN1 AL137802.2 PLA2G10P1 ENSG00000248821 ENSG00000272556 KLKP1 TMEM106B TTF2 NR2F6 PCYT1A MED9 PLIN3 C1QTNF12
SRSF10 TRAV12-3 CRCP CBX8 DNAJB1 ETV5 QSER1 ZNF875 MYORG MR1 HSH2D DGKZ ENSG00000237854 ENSG00000258082 GDPD1 LRPPRC KAT6B LINC01031 ANKRD13C CARMIL2 ZC3H11A ARK2N SLC25A39 BTLA MRPS15
UBA3 ADRA2B TRMT112 KIF5B SLC25A53 AL161729.2 PLAU AC093152.1 C5orf34 NFKBIZ OAZ1 MIR4999 CCNG2 HIF1A-AS3 APOBEC3D DAD1 CCDC88C TRBV18 AC010997.3 ZNF674-AS1 DAAM1 AIMP1 ATP1A1 ALPK1 FCMR
BNIP1 WBP11 CLBA1 MAP3K10 H1-10 ZNF35 RNFT1-DT BTBD1 SELENOI GRK6 NPDC1 GSDMD RNF11 MIR5091 ATP5MC2 TBCCD1 CAAP1 RAB11FIP1 ATP6V1C1 ZNF189 STAG3L4 ALDH2 ZNF527 RNU7-195P CYB5A
DHX15 LOC124904983 KMT2E ENSG00000253549 COG6 ENSG00000224187 ENSG00000225981 NOC2L DLGAP5 SLC6A20 PSMD8 ENSG00000233170 AC026471.1 RNU6-520P MCCC1 DRAP1 HCG18 DNMBP LINC02259 TFB1M RPS26 DANCR RN7SL1 SPPL3 VPS33A
AIFM1 PIK3R2 IRGQ HNRNPUL2 CD52 GCC1 XPO6 ZNF319 AGBL3 CCDC142 AC048341.2 NCOA3 AL592295.4 CACNA2D2 MRPL49 DNAH1 LINC02914 MT1E MBD2 ZAR1L LINC01780 SERHL SESN1 SIX3 MIR1915
GPAA1 GOLT1B KIF27 PRRC2A VTI1A TSG101 ENSG00000226465 SEC23B EIF4A1 BHLHE40 ENSG00000271855 EIF2B1 AC010325.2 RSRP1 SBNO1 ZNF230-DT WSB2 SYNE1 MRPL47 EXOC3 B3GNT2 L1CAM-AS1 RPS26P59 LINC01806 TTC39B
ATPAF2 RBM4 CBR3-AS1 SMAP2 RUMY2 SAP30L ZNF142 TMPRSS3 USP44 ENSG00000272438 SELENOP RNMT SNORA17A MAPK8IP2 IDH2 UBXN11 CYP2U1 AC053503.5 TRIM26 C2orf69 RPS27L EGR1 OAF LOC100507053 PRIM2
ENSG00000227910 PSME3IP1 COPZ2 ABHD17A HROB SZRD1 ABHD2 KIF2A SLC25A5 DYNLT1 KIF3C MBLAC2 ANKLE2 CTSV CXorf38 SNORD58A NDE1 ZFP36 RITA1 TMEM126B PCCB P4HB FNDC11 SLC35F3 NAMPT
G6PC3 CLK2 DGCR8 FAUP4 RNU2-17P USP37 DPP9 LRRC37B MAN2A1 C6orf141 ZSCAN9 GZMM ZBTB41 SIRT4 SOX12 DNAJC12 AP005131.2 CXXC1 BAHD1 LOC105371083 SLC2A4RG PPOX ENSG00000156273 IL1RAP PNISR
AP5M1 ENSG00000212127 LINC02609 ANXA2 ENSG00000235813 ATP11A PRICKLE3 MGME1 LHFPL5 FBXO47 LINC01093 TMEM177 ENSG00000258017 RPL7AP74 CDK8 ATF7 CFL1 EPN2-AS1 PNPLA7 AL365436.2 H4C8 SLC35E4 FAM66C BCAR3 ADIPOR2
PARAIL AC254633.1 ENSG00000270258 ATOH8 LINC02458 LRCH4 BTG1 ENSG00000244627 CHCHD7 ENSG00000181222 MEAF6 B3GALT2 POFUT1 TCEA2 ACTR5 ENSG00000228262 ZNF267 LINC01943 COMMD10 SH3BP5 ZNF669 LEMD2 RNF114 ENSG00000251001 MIR4757
UBE2I SLC2A13 TTYH3 CRLF2 FANCM BAG4 PHF12 RAB11FIP5 COMT H1-2 XPOTP1 OVCA2 UFD1-AS1 RAD9A UBQLN4 LRP4-AS1 UCN AC009120.2 IFTAP NDUFB4 ENSG00000267396 RAB33A TMEM220 ENSG00000230955 CCNB2
BLOC1S6 MNMIP1 ENSG00000256128 BICD2 COG2 FCF1 LINC02404 BMPR1A SNORD59A CLPX MIMS1 MNAT1 PPP2CA ENOPH1 EPM2A ENSG00000279602 ENSG00000175170 CTDP1 AC009812.1 FANCE ITGA10 SDF4 UBL7-DT PRF1 POLR2G
LOC105374769 KHDC1-AS1 C5orf63 TRPC4AP ADCY9 ACOT13 SUCLA2-AS1 RASAL3 SLC66A2 PIGC RN7SL736P PTGER4 TTC9C DENND6B MED16 ENSG00000278050 USP14 AC011466.1 ZNF460-AS1 SP140L THYN1 RBFOX3 RREB1 CFAP251 ST13
ZFAND3 UPP1 TBL1X UBE2F PDXDC1 RGS5 ENSG00000254979 ENSG00000271741 APOBEC3G HLA-DPB1 ZHX3 LRRC23 IQCN RAG1 AL807752.3 ANKRA2 ZMYND12 FBF1 TBC1D22A AL589765.5 L3MBTL3 TANGO2 POLR2J2-UPK3BL1 LINC00847 HOMEZ
THAP6 ENSG00000274605 MYO1G ETHE1 BX539320.1 SUN1 ATG3 AQR RPS29 CDKN3 PABIR1 SCLT1 KYAT3 QRICH1 ZNF22-AS1 STRN3 PJA2 ZHX1-C8orf76 YBX3 DOK1 HSPB6 AC104532.2 DYRK1B VPS18 ZBED8L
SUGT1-DT SPMIP3 RPAP3 SPSB3 TLE6 EHBP1 BBX KCTD2 PHACTR4 ENSG00000225675 DDX54 PRR29 ABCC3 LLPH PPP1R14A PPIL1 CCR5 AC087190.2 C9orf78 LINC00886 SMYD3 ENSG00000257818 AC073389.1 AHNAK ATPAF1
IVD TENT2 SNX5 CTSW SCAMP4 PPIF PYGL MRPL35 ABTB2 RDH12 LINC00506 GOLGA5 UBE2N SDHAP3 LOC101929566 LINC01132 MCTS2 ASTE1 C10orf143 LIMD2 SLC26A2 SNRPF-DT ENSG00000270136 LINC02739 EIF2S2
ARFGAP1 ARL17A CTSA AC117394.2 TRIM4 LPIN3 PHF11 ENSG00000237797 GNG12 MCOLN1 DUSP22 AGBL5 P3H3 SRSF2 ENSG00000234816 PDCD1 HSD17B6 ENSG00000267740 PINK1 MRPL53 ENSG00000225720 SNORD12C GALNT10 AC020910.5 H2BC17
VCF2 ZNF768 PDCD4 ZNF792 DOLPP1 CENPK ARMC9 UBAP2L LINC00114 ENSG00000278582 ENSG00000260233 PBX3 ENSG00000255045 RNF121 LPCAT2 NUP93 BRMS1L FADS3 ENSG00000225864 SMG1P1 R3HCC1 BMP6 GALNT18 MAP3K7 PGGT1B
CFAP96 RC3H2 MICB ITPR1 MRPL28 RAP2C CCDC14 FAM120AOS UBE2D4 CPT1C AC025566.1 SCYL3 PSMB7 CCDC12 LINC00941 ZNFX1 DOK3 SNTB2 AC103952.1 ATXN1 AC105275.1 FRG1-DT IGLV1-44 JTB-DT NSDHL
APEH LRP6 SUSD3 TRPC3 IKBKG ZDHHC24 ARL6 ENSG00000280171 GTF3C6 ATP1A1-AS1 ZNF84 DOC2A GOT2 ENSG00000249806 MED29 RHOF AL161729.4 ZNF519 ODAD4 ENSG00000235994 FOXA1 ZNF786 SPCS3-AS1 UCK1 SAP30-DT
COX14 ELF4 OTUD3 PDZD2 EIF5AP2 AC090340.1 DDHD1-DT LCMT2 RNU5B-4P GABPB2 RSF1 FAIM THEMIS IMPACT ENSG00000267475 PPP3CA-DT SCAF11 DGKH RNU6-952P CEP128 TRIOBP FAHD2B HERC3 ELOVL4 KIZ
ENSG00000227540 ZNF143 TUBB3 Z93930.2 ZNF426-DT ZBTB32 NDUFS4 RPL23AP7 STARD7 IL6ST-DT NFU1 LCP2 SNHG3 PAK1 RCBTB2 ENSG00000254760 ENSG00000235354 HLTF MPZL2 ETS1 CHD1 SMCO4 ENSG00000279181 BRD10 ENSG00000235286
ETAA1 ENSG00000260123 NDUFA3 AKAP1 CRYGS ZC3HAV1L ORC5 HCG4P8 CCR1 GLA SHC4 GIMAP5 NPC1 CANT1 TMEM65 ST8SIA1 ENSG00000259747 MLANA LRRC42 MIR6855 CLSTN1 ERI3 ENSG00000233183 IFT70B TYW2
LINC01480 MPDU1 SIGMAR1 GRK3 PLAC8 OBSCN-AS1 ENSG00000197912 MARVELD3 DACT3 ENSG00000249898 ENSG00000226510 ENSG00000259867 ANKZF1 AC068724.1 CORO7 SF3B4 MIR3662 XPNPEP1 NOC4L PCNA SNORA80C RBM11 NAA60 CTSH COPS4
LAGE3 MID2 EFR3A ENSG00000258989 C1orf50 TTC29 LUZP1 AC092953.2 SLC39A4 TM2D1 HNRNPR ENSG00000248121 AC068580.1 ZWINT CTDSP2 LINC03008 SEMA4C SIAH2 PRADC1 ENSG00000225762 SUV39H1 SLC12A2 NAB2 ID2-AS1 SPRY1
LOC101929609 C2orf68 NUDT7 MGC16275 GATAD2A FAM86EP ZDHHC15 EDC3 GLOD4 INF2 ZNF616 LRRC63 PPP3R1 PEDS1 MUCL1 ENSG00000266950 PLEKHF1 IL22 TOP2A STAM2 CCDC126 PCDHB16 TMEM41B CSTF3 RNA5SP334
AC078846.1 ZNF558 OSBPL8 ZSCAN23 ZFP90 TMED8 ACER3 PRKAR1A PCDHGB2 H4C3 ENSG00000130703 BIVM SCAMP1-AS1 COQ3 ERI2 ZBED8 KDM2B DNAI7 POLR3A CLUH LOC100287856 ENSG00000254388 RN7SL16P MDC1 ZNF367
FAM3A SERPINI1 OPRL1 TCF24 ENSG00000254727 AC116366.1 CLGN LTF ASB6 ITPKA VIM LOC124903629 SLC7A5P1 IPO9 BEST3 PRDX5 TRAPPC14 LOC101929408 S1PR4 GLUD1P2 ZNF23 CTSC CHEK1 MIR4515 C21orf91
GCGR SLC25A6 PRAF2 ZFHX2 PDXP SH2D7 SNTB1 KDM5C AIDA PRDM11 CCT7 MIR1302-3 PIGH ENSG00000268975 PGLS-DT MRPL20-AS1 ENSG00000268186 MC4R PCYOX1L ACBD4 ALYREF GAN PLCD3 CMTR2 DSE
MIR4422HG TMEM35B RAB11B ENSG00000282840 PHOSPHO1 TAMALIN MAP7D3 RAN C6orf136 AMH ZFP3-DT APOLD1 TRAV17 RWDD1 STRN C17orf58 USB1 ZNF121 GZMA ROCK2 DBR1 FAM9B STK17B RRP1 PATL1
LOC124906209 ERRFI1 P3H2-AS1 IGSF8 ENSG00000259474 PSORS1C1 OSCAR DHX36 MGAT4A GRPEL1 ACTL6A SLAIN1 SNORD27 UBXN4 MAP3K1 RN7SL774P FLG-AS1 CDIPTOSP GSEC CORO7-PAM16 MRPL36 MORN1 WDFY3 LITAF RRAGC-DT
AL583722.1 EHMT1 TPGS2 MTERF2 HINFP LINC01775 NEDD8 PIGS WNT8A KTN1 GLB1 PI4KB LMBR1 LIX1L-AS1 AC099343.2 PDLIM2 LINC03021 RPL7P50 MCUR1 SERP2 NKILA UCHL5 GLI3 TIMM44 OSBP
FAM218A DICER1 TMEM11 C2CD5 AC243829.1 PTPN21 TUBB8P1 MPLKIP NUP37 RBX1 SENP8 CFAP74 QRSL1 TUBGCP6 FAM120A ENSG00000223653 VGF PMVK GORAB ENSG00000251279 SIKE1 MTF1 AC008572.1 VPS26B FBXO31
CD74 TBC1D23 CMAHP AL162595.2 ZSCAN30 FREY1 GDAP2 LATS1 PIWIL2 CGGBP1 ACSS2 MAST2 ARTN ATP6V1G2-DDX39B ENSG00000279691 GMFG BIN2 ZNHIT6 UBE2E1 PIN4 FLJ38576 AC005381.1 AL109614.1 SLC16A6 COX19
AC015727.1 CCT6P1 AL136531.1 NTAQ1 TSPYL2 FRMD6-AS1 FAM204A ZNF557 INPP4A SPG21 ENSG00000260430 DCAF5 PAAF1 HEXIM1 PEPD RPS18 AFG2B SNHG7 FALEC TMEM9B ENSG00000277977 SLC25A43 DNAJC24 FAM193A ENSG00000235058
CYTIP DHCR24 PDE2A SNX8 KANTR CPNE5 TRIM25 MYL6B RPA3 CASKIN2 AGK-DT RNU2-37P ENSG00000196605 ZPBP2 RBM42 ARID5B SRP72P2 TIMMDC1 P2RY12 C8orf76 ATF7-NPFF FAM241B TSLIG2 VPS9D1-AS1 L2HGDH
KIAA1958 SNX17 PARP6 TCOF1 MAPKBP1 DUSP19 PTPA RPL17-C18orf32 CDH1 FRG1BP EPRS1 IQGAP3 SEC1P FUBP3 ENSG00000260404 PGF PRDX3 SFPQ ENSG00000279422 EID1 OR1F2P NRAV ZDHHC8 TTC21A ENSG00000244513
MGAT1 METTL4 ETFDH ALDOC CASC11 MIR376A1 ENSG00000247049 ZNF700 PLB1 MCF2L2 ZFYVE16 LINC01275 BLM IL4R CPSF6 KLHDC10 TIMM17B TMEM25 CCDC92B ENSG00000269373 PRXL2B KIF2C KLHL21 ZC3H12D ACTR3
HCG9 GPI ATL3 LINC00629 PEDS1-UBE2V1 AC069213.1 KCNG1 ENSG00000272562 AL133232.1 AL157392.3 SBF1 MASCRNA RNVU1-3 AL161785.2 ENSG00000260828 RNF2 ENSG00000248778 ENSG00000258655 KCTD21-AS1 MVD SNAI1 AL136982.7 LRRC8C ZSCAN12 CCDC144CP
MXD4 ENSG00000267587 CARD8-AS1 ENSG00000267228 LRP5L CCDC83 WDR36 ARL11 ADA2 MAML2 NCBP2 NEK7 METTL9 ENSG00000267604 CDC26 ENHO YWHAB SIN3A GSDME GATD1 ELOB RNPS1 NBPF12 SLC35B4 ENSG00000227028
PDHA1 SLC25A26 RALGAPB PRLR ABCB6 BLMH ZNF598 VRTN SAMSN1-AS1 KLHL3 UBR2 LIG3 AC105020.6 RPPH1 LINC03063 ADGRB2 ZCCHC24 TESPA1 LPIN1 LRRD1 C1orf216 MED21 CROCCP2 DNAH6 ENSG00000268744
NNT ARFGEF1-DT PRKD2 SNORA26 RAB5A FKBP14 MFAP3 AC090970.2 SPAG16 AC010761.5 TP53TG1 SARAF PNKD RARG COXFA4 AC018761.2 FBXO38 CAT H2BC12 ESPN FHIT TUBA1C ADCY7 UBE2A FAM131A
ENSG00000226396 CYS1 YBX1 NENF BCAN-AS2 GABARAP CHD1L PKD2 EIF3B ALG6 TMED7 ZNF610 DENND1A ENSG00000279212 CDYL TRAV1-2 DMGDH LIMS1 AC067930.1 SMPD4P1 GNA12 TTL MRPL46 MRPL33 PMS2P3
AOPEP LINC01280 DTWD2 COPS3 RUVBL1-AS1 MASTL WASF1 AGGF1 FNTB RNA5SP352 ZNF592 ENSG00000225931 SMIM10L1 TMEM43 NDEL1 ENSG00000255734 LINC01089 TMED10 MTHFD1 AFF3 EIPR1 QNG1 EFNA5 AC012508.2 CBFB
RNU7-27P TDRD7 PLPP5 HEXIM2 IMMT LIAS ACOT8 PES1 ENSG00000225850 ENSG00000247324 SUGT1P4-STRA6LP-CCDC180 RPL24 AC019197.1 RCC1L FOXA3 PPP1R12C MORC3 YEATS2 C12orf57 SLC52A2 PSMA2 MIRLET7IHG AARS2 RN7SL371P C10orf88B
GNPDA2 DTNBP1 PLD4 FLCN NXT2 P2RX7 SLC25A44 AMFR NMT2 POLD2 PKP4 SEM1 AL451137.2 CNTROB AC098850.2 PPP3CC TMEM168 SPECC1L-ADORA2A KAT2A DEXI ANKRD27 ENSG00000233099 ENSG00000267166 LSM4 TTC7A
ZNF721 HERC4 ZNF687 PARP3 SPICE1 RAC2 H1-9P PRPF18 KRT24 ENSG00000272931 ENSG00000274322 PHC1 CYP51A1 ANP32A PIBF1 CASTOR1 SLC3A2 AC004053.1 ENTPD3-AS1 ESD TTLL10 AC096992.2 SOCS3 CCDC122 PARG
GSTM4 ANAPC5 SMC3 TBC1D20 STYXL1 TC2N GLG1 MIEF1 OXA1L-DT CCNF BMS1 MAD2L2 IRS2 PUSL1 BROX SHF FAM167A ATXN2 GGN MED26 MSH5 SLFN5 CD63 ZNF761 ENSG00000227556
HLA-K PTRH1 RPN1 CARS1 AANAT TIMM8A ENSG00000258944 TUBA4A C22orf23 LOC124905258 ENSG00000272677 PMAIP1 CCDC102B CDC27 LMO7 GPHN SNCAIP-AS3 PAXIP1 TRPM8 TTC23L AC092468.1 MTREX ZNF600 TSPAN3 MAP1LC3B2
ZNF45 CLDND1 CMC2 ZBTB44-DT PPP1R14B ENSG00000236200 ENSG00000100101 PIK3C3 KRT8P12 CYB5R3 AC013549.3 COQ2 WDFY1 KHDC4 ICMT-DT FAM135A PRSS30P PAPSS1 RTL8C HEXD ENSG00000235237 CMTM3 TG MAN1B1 ASCC1
AL136301.1 ZDHHC1 AMZ1 ICOS CSTB SEC24B AC008875.1 TMPPE TP53I3 H3C10 NCK1-DT DGKE AC100832.2 OTUD5 ENSG00000228236 ZNF670 DDX49 USP33 TIPE2 VDAC3 NQO2-AS1 PBX1 TRAPPC8 RWDD3 ZFP30
C19orf81 NONO SSH2 TTLL11 GANAB H2BC20P HERC6 PBX2 ADPRM UFM1 AC003092.1 AL133551.1 CALM1 UTP18 ZC3H13 RHOG WDR37 HNRNPUL1 NHEJ1 SETMAR ZNF407-AS1 METTL14 ZBTB21 SRSF4 ENSG00000280331
SLC36A4 ARF5 CCDC86 AL020997.2 LINC00515 TCAF2 NRIP1 SLC18B1 ECI2 AC020765.2 WDR7 TRMT5 MAP3K20 EVA1B LAYN POLN CEP170 ENSG00000261886 DZIP3 UBE2T KMT2C LINC01256 AC034102.3 TOP2B PRRT1
KLF2 SRGAP3 ENSG00000261884 TPCN1 PTGER2 DHTKD1 LAPTM5 ADO CLCN6 ENSG00000248092 TSNAX-DISC1 DHRS1 LMNA DNLZ TMEM8B CSF1R ELOF1 LOC196469 SAPCD2 AC079336.1 KDELR1 AP3S2 GMDS AC243571.2 UICLM
AC092143.2 PHYKPL RPL10P3 ATP8B4 GPN3 ITGB7 RRS1 TRIM5 RTCA PELO DYRK2 NOAZFP GTF3C3 CFAP44 TTC39A H4C11 SOS1 ZDHHC18 DTL CCDC112 LOC105377203 SYCP2 MAIP1 RINT1 ENSG00000228144
ZSWIM8 NDUFC1 AC009137.1 ZAP70 TMEM208 SHB MBD5 TNRC6A VWCE PSMD7-DT MAU2 RPS16 AL353708.3 AC021491.1 REL PDCD5 THADA ENSG00000275634 SUMO2 ENSG00000176222 ENSG00000116957 ENSG00000250770 CEP63 SHOC2 SPART-AS1
IFIT2 LINC02210 CAP1 AL360270.3 PDGFD RBM48 ANKEF1 CDK12 PCYT2 ITGB1BP2 GNA15 PPAN-P2RY11 DHFR2 ENSG00000256591 ENSG00000177738 AC023790.2 STXBP1 PIM1 ALKBH5 ENSG00000271680 LYRM4 AL512604.3 ENSG00000111780 ZNF793-AS1 PSAT1
POLQ BRINP3 H2AJ MRPS18B CLIC5 PPM1D ENSG00000277108 ACAA1 LINC03057 FAF2 TMEM91 MVB12A IFT88 ZNF510 AC022706.1 SDHAP2 PRDM8 NPAT EXOSC10 ACSL3 ENSG00000144455 ENSG00000273297 CENPP ABCA7 CD38
UTP3 ENSG00000228015 CHRD ZW10 TTLL12 APLF RASA2 MCM5 UBL7 GAS5 HSD17B7 TCEANC2 LINC01825 MRM3 SPX ENSG00000267147 REPIN1 SMIM10L2A TYMS LOC100289230 SMU1 FOXP3 SEMA5B XRCC5 SLFN13
PPIL2 SCD PKD2L2 PSMA5 CXADR PACSIN1 Z94721.1 PYGB ZNF561-AS1 ACTR3-AS1 FAM228B FAM88B ZNF433 CAMKMT MIR1289-1 ENSG00000278982 SERPINB8 LARGE2 JMJD8 FBXW9 ARMCX5-GPRASP2 SNX25P1 MIR4449 ENSG00000237987 XRN1
ZNF470 LEPR LDHA MAP1S TVP23C-CDRT4 NDUFS1 DHRS11 ZNF438 EAF1 RNF103-CHMP3 EDN1 PGP MSH3 ENSG00000256984 MAX COX16 GTF2A1 GAPDHP49 FAM86DP ZNF865 ING3 MIR153-1 PIP4K2B ENSG00000283143 CIDECP1
KDM5B MAGIX SGSM2 MT-TE RBM28 CKB AC135050.5 SDF2L1 TDP2 VPS51 GDPGP1 PANK4 EXO5 SMAD7 ENSG00000145979 DCAF11 TRIM23 RO60 ENSG00000271616 AC073655.2 LINC00921 PSMG3-AS1 LY9 AC016876.3 NT5DC2
FOXN3-AS1 RICTOR HCLS1 PRKACB MIR6790 MBD6 ZNF677 ZNF778-DT ENSG00000237301 MED8 SUCO MCM4 AL355472.2 KLHL24 EYS RNF43 CCDC159 GDI2 DGAT2-DT COPS9 ARID3B FAM89B LOC102723701 PGBD1 AL596094.1
LINC02325 SAXO2 KIAA0753 C17orf107 CYTOR PET117 TTC38 DYNLRB2 EMC6 EEF1D AC079447.1 SGK3 LMNB1 ZNF146 BCL3 THAP9 ENSG00000253390 PCID2 SEMA4B GTSF1 RNA5SP506 ITGAX HACE1 AP001625.1 CYP1B1
ZMYM3 THTPA CXCL10 NAA50P2 LARS2 SPPL2B PTER VTI1B LGALS8 HINT1 CGRRF1 MTOR SOX5 RDH13 TMEM238 ISG20L2 ENSG00000261431 PREX1 SNHG4 ADCK1 BAD AGPAT2 H2AC12 FBXO22 OTUD6B-AS1
SCN5A GFOD3P UBFD1 SNORD46 AC245014.3 COX7B LUC7L2 AOAH EIF4E3 LANCL1 TFIP11 TIA1 ENSG00000271938 MAP4K3-DT S100A10 CEBPB-AS1 TRAF3IP2-AS1 ROPN1L EMC4 MTRFR ZNF829 PLEKHM1P1 RPS14 BPHL SLC5A2
CBX4 RNA5SP428 AEBP1 AC069185.1 ZNF665 KDM2A SS18L2 CUL1 LINC02987 TENT4A CDKN1A DDX23 CCS FIRRE CHCHD2 EME1 TRBJ1-2 FMR1 SUMF2 LINC01635 LLPH-DT ENSG00000280187 ENSG00000279601 C6orf89 STEAP1
LRCH1 MECR CRLF3 VLDLR-AS1 ZNF586 MRPS5 ENSG00000264070 NXN ENSG00000279689 C15orf40 ENSG00000141979 LINC00539 NUP160 ZNF90 MIR188 NTN3 HOPX AC084082.1 CAPN7 VIRMA MCRIP1 GALNT12 SRPRA BCL2L2-PABPN1 CCNJ
SUCLG2-DT RNA5SP21 DHFR NRDE2 FNIP2 PCLAF SNN USP28 TPRG1 RAB20 EMILIN2 EXOC6 MCC S100A6 NFX1 RTN4RL1 TRGV2 PRKAB1 PNPLA8 AP001363.2 SUGCT AC093512.1 CHCHD4 ENSG00000244490 CLIP4
MIF4GD-DT KRT5 GKAP1 OSBP2 AL357558.1 ENSG00000272086 METTL13 TAOK3 ERCC5 ZNRD2 ZNF398 CTSS MPHOSPH8 CYTH2 LIMK2 ZBTB34 LBHD1 RIPK2 BIN3 NAA40 AL445248.1 HDAC7 IFI6 MED25 MIR647
SH3BP2 ACAP3 AKAP13 TTLL5 CLN5 MACC1-OT1 PCBP1-AS1 ENSG00000268266 CDK2AP2 TRAF2 GAREM2 GPANK1 ZBTB7B CHMP1B TSFM DMPK SLC5A3 ADAT3 HLA-DRA KRABD5 TNIP1 NAP1L4 ENSG00000260650 ZNF667 IRF2BP1
APCDD1L-DT CITED2 ENSG00000276718 SNRPB SCAF8 ENSG00000260669 RGS12 MRPS31P1 TAAR4P COQ8B EMP1 AC027644.3 ENSG00000233098 SNORD95 LAMTOR2 ENSG00000227959 BRD7 EIF4E ANO6 ZNF75A MRE11 TNFRSF1A WDR73 WDR5B RLIM
RABIF ENSG00000228839 E2F4 MAF1 HSPA2-AS1 CCNB1IP1 AK1 ENPP4 ENSG00000267827 ENSG00000261242 ENSG00000283263 RNF32-DT LONRF1 TMEM102 HDHD5 ENSG00000258311 TPP1 DNAJB8 WTAP GSK3B-DT SHCBP1 TRNT1 LOC105370532 IFRD2 DPH5-DT
KCTD7 UPF2 SPATA17 CDC25C CCDC9 TCF19 DYNC2H1 HPDL DYNC2I1 SLC28A2-AS1 ENSG00000172014 MIR4487 RNU6-951P CNKSR1 SKIC2 TRNP1 SLC25A11 NFRKB FMR1-AS1 YPEL2 RAB4A-AS1 ENSG00000261215 XRCC1 ANKRD46 CLK3
TACR1 FCGR1A ZNF175 RNU6-1 Z82244.2 SMIM2-AS1 SNHG5 CDC7 FGF9 NSUN4 ENSG00000230866 RHOBTB3 YIF1A ADCY6 AC099063.1 HMGCR DHRS4-AS1 BORCS5 C12orf42 SYT1 TNFAIP3 ENSG00000273155 AC007038.2
